Gene set: MP_DECREASED_FOOD_INTAKE
Species: Mus musculus
Database: MSigDB 2026.2.Mm, Mammalian Phenotype Ontology
Description: reduction in the total number of calories or food amount taken in over time when compared to the normal state
Exact source: MP:0011940

Members (140):
Abhd6, Acbd5, Acot13, Acsm3, Adipoq, Agrp, Akr1b7, Alk, Alkal2, Alkbh7, Arid5b, Aspa, Atn1, Atp10a, Bach2, C1ql4, C1qtnf5, Cacna1c, Calca, Camkk2, Ccdc198, Cdkal1, Chrm3, Cideb, Cisd2,
Cldn12, Cldn17, Cpe, Cpt1c, Ctf1, Ctsd, Cxcl14, Cyp11a1, Cystm1, Dhx9, Dll1, Dmbx1, Dnm2, Dnmt3a, Drd2, Dynlt2b, Enho, Enpp1, Fads2, Fbn1, Fezf2, Fgfr2, Flnc, Foxo6, Frrs1,
Galp, Gatm, Gcgr, Ghsr, Glp1r, Gpr101, Gpr39, Gpr82, Hcn2, Hdac4, Hilpda, Hmgn1, Hnf4g, Hrh1, Htr2c, Htr6, Impact, Kcnj6, Kctd1, Kctd15, Krt6a, Krt6b, Lcorl, Lep, Leprot,
Lypd3, Maf1, Magel2, Mapk8, Mapk8ip1, Mc3r, Mlxipl, Myh1, Ndufa1, Neat1, Negr1, Neurod2, Nmur2, Npc1, Npffr2, Npy1r, Npy5r, Npy6r, Opn3, Or4m1, Oxt, Pdcd6ip, Pde10a, Phgdh, Phospho1,
Plin2, Pmch, Pparg, Ppargc1a, Prcp, Prkab1, Prkag2, Prkd2, Prlhr, Ptger1, Qprt, Qrfp, Rapgef3, Rcan2, Rmi1, Rxfp4, Sema3a, Sik2, Slc27a5, Slc30a7, Slc52a3, Slc5a1, Sln, Snap25, Snx29,
Spop, Strbp, Tafa1, Thra, Tmem68, Tnn, Trib2, Trim37, Ubb, Ube3a, Ucn2, Ulk4, Vipr2, Wfs1, Wsb2
